post-translational protein targeting to membrane, translocation
Caenorhabditis elegans, Gene Ontology annotations

The process in which a protein translocates through the ER membrane posttranslationally.

Identifier: GO:0031204
Synonyms: posttranslational protein membrane targeting, translocation; posttranslational protein targeting to membrane, translocation; protein translocation during posttranslational protein targeting to membrane
Parent terms: is a intracellular protein transmembrane transport; part of post-translational protein targeting to endoplasmic reticulum membrane
Aspect: biological process
Evidence codes: IBA biological aspect of ancestor

Genes annotated directly: involved in, IBA (4):
- sec-61.A (Translocon Sec61/SecY plug domain-containing protein)
- sec-61.B (Protein transport protein Sec61 subunit beta)
- sec-61.G (Protein transport protein Sec61 subunit gamma)
- sec-62 (Translocation protein SEC62)
